Organism: Rattus norvegicus
Source: Alliance of Genome Resources disease annotations
Evidence codes: IEA electronic annotation

Associated genes (2):
- Cps1 (carbamoyl-phosphate synthase 1): implicated via orthology, IEA based on CPS1 (Hsa), Cps1 (Mmu)
- Cad (carbamoyl-phosphate synthetase 2, aspartate transcarbamylase, and dihydroorotase): implicated via orthology, IEA based on pyr-1 (Cel)

Disease: carbamoyl phosphate synthetase I deficiency disease
A urea cycle disorder that involves accumulation of ammonia in the blood.
Identifier: DOID:9280
Synonyms: Carbamoyl Phosphate Synthase (Ammonia) Deficiency Disease; carbamoyl phosphate synthase 1 deficiency; carbamoyl phosphate synthase 1 deficiency disease; Carbamoyl Phosphate Synthase 1 Deficiency Disease (Ornithine Carbamoyl Phosphate Deficiency); CARBAMOYL-PHOSPHATE SYNTHASE I DEFICIENCY; Carbamoyl-Phosphate Synthase I Deficiency Disease (Ornithine Carbamoyl Phosphate Deficiency)
Parent terms: is a autosomal recessive disease; is a mitochondrial metabolism disease; is a urea cycle disorder
